GCN4 (amino acid starvation-responsive transcription factor GCN4) (part 2 of 2)
Saccharomyces cerevisiae, TFLink, small- and large-scale evidence

Targets, continued:
NNK1, NNT1, NOB1, NOC2, NOC3, NOC4, NOG1, NOG2, NOP1, NOP10, NOP12, NOP13, NOP14, NOP15, NOP16, NOP19, NOP2, NOP4, NOP53, NOP56, NOP58, NOP6, NOP7, NOP8, NOP9,
NOT3, NOT5, NPA3, NPC2, NPL3, NPL4, NPL6, NPP1, NPP2, NPR1, NPR2, NPR3, NPT1, NPY1, NQM1, NRD1, NRG1, NRG2, NRK1, NRM1, NRP1, NRT1, NSA1, NSA2, NSE1,
NSE3, NSE4, NSE5, NSG1, NSG2, NSI1, NSL1, NSP1, NSR1, NST1, NTA1, NTC20, NTE1, NTF2, NTG1, NTG2, NTH1, NTH2, NTO1, NTR2, NUC1, NUD1, NUF2, NUG1, NUM1,
NUP1, NUP116, NUP120, NUP133, NUP145, NUP157, NUP159, NUP170, NUP188, NUP192, NUP2, NUP42, NUP49, NUP53, NUP57, NUP60, NUP82, NUP84, NUP85, NUR1, NUS1, NUT1, NUT2, NVJ1, NYV1,
OAC1, OAF1, OAF3, OAR1, OAZ1, OCA1, OCA2, OCA4, OCA5, OCA6, OCH1, OCT1, ODC1, ODC2, OGG1, OKP1, OLA1, OLE1, OLI1, OM14, OM45, OMA1, OMS1, OPI1, OPI10,
OPI3, OPT1, OPT2, OPY1, OPY2, ORC1, ORC2, ORC3, ORC4, ORC5, ORC6, ORM1, ORM2, ORT1, OSH2, OSH3, OSH6, OSH7, OSM1, OST2, OST3, OST4, OST6, OSW1, OSW2,
OSW7, OTU1, OTU2, OXA1, OXP1, OXR1, OYE2, OYE3, PAA1, PAC1, PAC10, PAC11, PAC2, PAD1, PAF1, PAH1, PAI3, PAL1, PAM1, PAM16, PAM17, PAM18, PAN1, PAN2, PAN3,
PAN5, PAN6, PAP1, PAP2, PAR32, PAT1, PAU1, PAU10, PAU14, PAU15, PAU17, PAU18, PAU19, PAU2, PAU20, PAU21, PAU23, PAU24, PAU3, PAU4, PAU5, PAU6, PAU7, PAU8, PAU9,
PBA1, PBI2, PBN1, PBP1, PBP2, PBP4, PBS2, PBY1, PCA1, PCC1, PCD1, PCF11, PCH2, PCI8, PCK1, PCL1, PCL10, PCL2, PCL5, PCL6, PCL7, PCL8, PCL9, PCM1, PCP1,
PCS60, PCT1, PDA1, PDB1, PDC1, PDC2, PDC5, PDC6, PDE1, PDE2, PDH1, PDI1, PDR1, PDR10, PDR11, PDR12, PDR15, PDR16, PDR17, PDR18, PDR3, PDR5, PDR8, PDS1, PDS5,
PDX1, PDX3, PEA2, PEF1, PEP1, PEP12, PEP3, PEP4, PEP5, PEP7, PEP8, PER1, PER33, PES4, PET100, PET111, PET112, PET117, PET122, PET123, PET127, PET130, PET18, PET191, PET20,
PET309, PET494, PET54, PET8, PET9, PEX1, PEX10, PEX11, PEX12, PEX13, PEX14, PEX15, PEX17, PEX18, PEX19, PEX2, PEX21, PEX22, PEX25, PEX27, PEX28, PEX29, PEX3, PEX30, PEX31,
PEX32, PEX34, PEX4, PEX5, PEX6, PEX7, PEX8, PEX9, PFA3, PFA4, PFA5, PFD1, PFF1, PFK1, PFK2, PFK26, PFK27, PFS1, PFS2, PFY1, PGA1, PGA2, PGA3, PGC1, PGD1,
PGI1, PGK1, PGM1, PGM2, PGS1, PGU1, PHA2, PHB1, PHB2, PHD1, PHM6, PHM7, PHM8, PHO11, PHO12, PHO13, PHO2, PHO23, PHO3, PHO4, PHO5, PHO8, PHO80, PHO81, PHO84,
PHO85, PHO86, PHO87, PHO89, PHO90, PHO91, PHO92, PHR1, PHS1, PIB1, PIB2, PIC2, PIF1, PIG1, PIG2, PIH1, PIK1, PIL1, PIM1, PIN2, PIN3, PIN4, PIP2, PIR1, PIR3,
PIR5, PIS1, PKC1, PKH1, PKH2, PKH3, PKP1, PKP2, PKR1, PLB1, PLB2, PLB3, PLC1, PLM2, PLP1, PLP2, PMA1, PMA2, PMC1, PMD1, PMI40, PML1, PML39, PMP2, PMP3,
PMR1, PMS1, PMT1, PMT2, PMT3, PMT4, PMT5, PMT6, PMT7, PMU1, PNC1, PNG1, PNO1, PNP1, PNS1, PNT1, POA1, POB3, POC4, POF1, POG1, POL1, POL12, POL2, POL3,
POL30, POL31, POL32, POL4, POL5, POM33, POM34, POP1, POP2, POP3, POP4, POP5, POP6, POP7, POP8, POR1, POR2, POS5, POT1, POX1, PPA2, PPE1, PPG1, PPH21, PPH22,
PPH3, PPM1, PPM2, PPN1, PPQ1, PPR1, PPS1, PPT1, PPT2, PPX1, PPZ1, PPZ2, PRB1, PRC1, PRD1, PRE1, PRE10, PRE2, PRE3, PRE4, PRE5, PRE6, PRE7, PRE8, PRE9,
PRI1, PRI2, PRK1, PRM1, PRM10, PRM15, PRM2, PRM3, PRM4, PRM5, PRM6, PRM7, PRM8, PRM9, PRO1, PRO2, PRO3, PRP11, PRP16, PRP18, PRP19, PRP2, PRP21, PRP22, PRP24,
PRP28, PRP3, PRP31, PRP38, PRP39, PRP4, PRP40, PRP42, PRP43, PRP45, PRP46, PRP5, PRP6, PRP8, PRP9, PRR1, PRR2, PRS1, PRS2, PRS3, PRS4, PRS5, PRT1, PRX1, PRY1,
PRY2, PRY3, PSA1, PSD1, PSD2, PSE1, PSF1, PSF2, PSF3, PSH1, PSK1, PSK2, PSO2, PSP1, PSP2, PSR1, PSR2, PST1, PST2, PSY2, PSY3, PSY4, PTA1, PTC1, PTC2,
PTC3, PTC4, PTC5, PTC6, PTC7, PTH1, PTH2, PTI1, PTK1, PTK2, PTM1, PTP1, PTP2, PTP3, PTR2, PTR3, PUB1, PUF2, PUF3, PUF4, PUF6, PUG1, PUN1, PUP1, PUP2,
PUP3, PUS1, PUS2, PUS4, PUS5, PUS6, PUS7, PUS9, PUT1, PUT2, PUT3, PUT4, PWP1, PWP2, PXA1, PXA2, PXL1, PXP2, PXR1, PYC1, PYC2, PYK2, PZF1, QCR10, QCR2,
QCR6, QCR7, QCR8, QCR9, QDR1, QDR2, QDR3, QNS1, QRI1, QRI5, QRI7, RAD1, RAD10, RAD14, RAD16, RAD17, RAD18, RAD2, RAD23, RAD24, RAD26, RAD27, RAD28, RAD3, RAD30,
RAD33, RAD34, RAD4, RAD5, RAD50, RAD51, RAD52, RAD53, RAD54, RAD55, RAD57, RAD59, RAD6, RAD61, RAD7, RAD9, RAI1, RAM1, RAM2, RAP1, RAS1, RAS2, RAT1, RAV1, RAV2,
RAX1, RAX2, RBA50, RBD2, RBG1, RBG2, RBK1, RBL2, RBS1, RCE1, RCF1, RCF2, RCK1, RCK2, RCL1, RCM1, RCN1, RCN2, RCO1, RCR1, RCR2, RCY1, RDH54, RDI1, RDL1,
RDL2, RDR1, RDS1, RDS2, REA1, REB1, REC102, REC104, REC107, REC114, REC8, RED1, REE1, REF2, REG1, REG2, REH1, REI1, RER1, RER2, RET1, RET2, RET3, REV1, REV3,
REV7, REX2, REX3, REX4, RFA1, RFA2, RFA3, RFC1, RFC2, RFC3, RFC4, RFC5, RFM1, RFS1, RFT1, RFU1, RFX1, RGA1, RGA2, RGC1, RGD1, RGD2, RGI1, RGI2, RGM1,
RGP1, RGR1, RGS2, RGT1, RGT2, RHB1, RHO1, RHO2, RHO3, RHO4, RHO5, RIA1, RIB1, RIB2, RIB3, RIB4, RIB5, RIB7, RIC1, RIF1, RIF2, RIM1, RIM101, RIM11, RIM13,
RIM15, RIM2, RIM20, RIM21, RIM4, RIM8, RIM9, RIO1, RIO2, RIP1, RIT1, RIX1, RIX7, RKI1, RKM1, RKM2, RKM3, RKM4, RKM5, RKR1, RLF2, RLI1, RLM1, RLP24, RLP7,
RMA1, RMD1, RMD5, RMD6, RMD8, RMD9, RME1, RMI1, RML2, RMP1, RMR1, RMT2, RNA1, RNA14, RNA15, RNH1, RNH201, RNH202, RNH203, RNH70, RNP1, RNQ1, RNR1, RNR2, RNR3,
RNR4, RNT1, RNY1, ROD1, ROG1, ROG3, ROK1, ROM1, ROM2, ROT1, ROT2, ROX1, ROX3, ROY1, RPA12, RPA135, RPA14, RPA190, RPA34, RPA43, RPA49, RPB10, RPB11, RPB2, RPB3,
RPB4, RPB5, RPB7, RPB8, RPB9, RPC10, RPC11, RPC17, RPC19, RPC25, RPC31, RPC34, RPC37, RPC40, RPC53, RPC82, RPD3, RPE1, RPF1, RPF2, RPG1, RPH1, RPI1, RPL10, RPL11A,
RPL11B, RPL12A, RPL12B, RPL13A, RPL13B, RPL14A, RPL14B, RPL15A, RPL15B, RPL16A, RPL16B, RPL17A, RPL17B, RPL18A, RPL18B, RPL19A, RPL19B, RPL1B, RPL20A, RPL20B, RPL21A, RPL21B, RPL22A, RPL22B, RPL23A,
RPL23B, RPL24A, RPL24B, RPL25, RPL26A, RPL26B, RPL27A, RPL27B, RPL28, RPL29, RPL2A, RPL2B, RPL3, RPL30, RPL31A, RPL31B, RPL32, RPL33A, RPL33B, RPL34A, RPL34B, RPL35A, RPL36A, RPL37A, RPL37B,
RPL38, RPL39, RPL40A, RPL40B, RPL41A, RPL42A, RPL42B, RPL43A, RPL43B, RPL4A, RPL4B, RPL5, RPL6A, RPL6B, RPL7A, RPL7B, RPL8A, RPL8B, RPL9A, RPL9B, RPM2, RPN1, RPN10, RPN11, RPN12,
RPN13, RPN14, RPN2, RPN3, RPN4, RPN5, RPN6, RPN7, RPN8, RPN9, RPO21, RPO26, RPO31, RPO41, RPP0, RPP1, RPP1A, RPP1B, RPP2A, RPP2B, RPR2, RPS0A, RPS0B, RPS10A, RPS10B,
RPS11A, RPS11B, RPS12, RPS13, RPS14A, RPS14B, RPS15, RPS16A, RPS16B, RPS17A, RPS17B, RPS18A, RPS18B, RPS19A, RPS19B, RPS1A, RPS1B, RPS2, RPS20, RPS21A, RPS21B, RPS22A, RPS22B, RPS23A, RPS23B,
RPS24A, RPS24B, RPS25A, RPS25B, RPS26A, RPS26B, RPS27A, RPS27B, RPS28A, RPS28B, RPS29A, RPS29B, RPS3, RPS30A, RPS30B, RPS31, RPS4A, RPS4B, RPS5, RPS6A, RPS6B, RPS7A, RPS7B, RPS8A, RPS8B,
RPS9A, RPS9B, RPT1, RPT2, RPT3, RPT4, RPT5, RPT6, RQC1, RQC2, RRB1, RRD1, RRD2, RRF1, RRG1, RRG7, RRG8, RRG9, RRI1, RRI2, RRM3, RRN10, RRN11, RRN3, RRN5,
RRN6, RRN7, RRN9, RRP1, RRP12, RRP14, RRP15, RRP17, RRP3, RRP36, RRP4, RRP40, RRP42, RRP43, RRP45, RRP46, RRP5, RRP6, RRP7, RRP8, RRP9, RRS1, RRT1, RRT12, RRT13,
RRT14, RRT15, RRT2, RRT5, RRT6, RRT8, RSA1, RSA3, RSA4, RSB1, RSC1, RSC2, RSC3, RSC30, RSC4, RSC58, RSC6, RSC8, RSC9, RSE1, RSF1, RSF2, RSM10, RSM18, RSM19,
RSM22, RSM23, RSM24, RSM25, RSM26, RSM27, RSM28, RSM7, RSN1, RSP5, RSR1, RTA1, RTC1, RTC2, RTC3, RTC4, RTC5, RTC6, RTF1, RTG1, RTG2, RTG3, RTK1, RTN1, RTN2,
RTP1, RTR1, RTR2, RTS1, RTS2, RTS3, RTT10, RTT101, RTT102, RTT103, RTT105, RTT106, RTT107, RTT109, RUB1, RUD3, RUP1, RVB1, RVB2, RVS161, RVS167, RXT2, RXT3, SAC1, SAC3,
SAC6, SAC7, SAD1, SAE2, SAE3, SAF1, SAG1, SAH1, SAK1, SAL1, SAM1, SAM2, SAM3, SAM35, SAM37, SAM4, SAM50, SAN1, SAP1, SAP155, SAP185, SAP190, SAP30, SAP4, SAR1,
SAS10, SAS2, SAS3, SAS4, SAS5, SAT4, SAW1, SAY1, SBA1, SBE2, SBE22, SBH1, SBH2, SBP1, SCC2, SCC4, SCD5, SCD6, SCH9, SCJ1, SCL1, SCM3, SCM4, SCO1, SCO2,
SCP1, SCP160, SCS2, SCS3, SCS7, SCT1, SCW10, SCW11, SCW4, SCY1, SDA1, SDC1, SDH1, SDH2, SDH3, SDH4, SDH5, SDH6, SDH7, SDH8, SDL1, SDO1, SDP1, SDS22, SDS23,
SDS24, SDS3, SDT1, SEA4, SEC1, SEC10, SEC11, SEC12, SEC13, SEC14, SEC15, SEC16, SEC17, SEC18, SEC2, SEC20, SEC21, SEC23, SEC24, SEC26, SEC27, SEC28, SEC3, SEC31, SEC39,
SEC4, SEC5, SEC53, SEC59, SEC61, SEC62, SEC63, SEC65, SEC66, SEC7, SEC72, SEC8, SEC9, SED1, SED4, SED5, SEF1, SEG1, SEG2, SEH1, SEI1, SEM1, SEN1, SEN15, SEN2,
SEN34, SEN54, SEO1, SER1, SER2, SER3, SER33, SES1, SET1, SET2, SET3, SET4, SET5, SET6, SEY1, SFA1, SFB2, SFB3, SFC1, SFG1, SFH1, SFH5, SFI1, SFK1, SFL1,
SFM1, SFP1, SFT1, SFT2, SGA1, SGD1, SGE1, SGF11, SGF29, SGF73, SGN1, SGO1, SGS1, SGT1, SGT2, SGV1, SHB17, SHC1, SHE1, SHE10, SHE2, SHE3, SHE4, SHE9, SHG1,
SHH3, SHH4, SHM1, SHM2, SHO1, SHP1, SHQ1, SHR3, SHR5, SHS1, SHU1, SHU2, SHY1, SIA1, SIC1, SIF2, SIL1, SIM1, SIN3, SIN4, SIP1, SIP18, SIP2, SIP3, SIP4,
SIP5, SIR1, SIR2, SIR3, SIR4, SIS1, SIS2, SIT1, SIT4, SIW14, SIZ1, SKG1, SKG3, SKG6, SKI2, SKI3, SKI6, SKI7, SKI8, SKM1, SKN1, SKN7, SKO1, SKP1, SKP2,
SKS1, SKT5, SKY1, SLA1, SLA2, SLC1, SLD2, SLD3, SLD5, SLD7, SLF1, SLG1, SLH1, SLI1, SLI15, SLK19, SLM1, SLM2, SLM3, SLM4, SLM5, SLN1, SLS1, SLT2, SLU7,
SLX1, SLX4, SLX5, SLX8, SLX9, SLY1, SLY41, SLZ1, SMA1, SMA2, SMB1, SMC1, SMC2, SMC3, SMC4, SMC5, SMC6, SMD1, SMD2, SMD3, SME1, SMF1, SMF2, SMF3, SMI1,
SMK1, SML1, SMM1, SMP1, SMP3, SMT3, SMX2, SMX3, SMY1, SMY2, SNA2, SNA3, SNA4, SNC1, SNC2, SND1, SND2, SND3, SNF1, SNF11, SNF12, SNF2, SNF3, SNF4, SNF5,
SNF6, SNF7, SNF8, SNG1, SNM1, SNN1, SNO1, SNO2, SNO3, SNO4, SNP1, SNQ2, SNT1, SNT2, SNT309, SNU114, SNU13, SNU23, SNU56, SNU66, SNU71, SNX3, SNX4, SNX41, SNZ1,
SNZ2, SNZ3, SOD1, SOD2, SOF1, SOG2, SOH1, SOK1, SOK2, SOL1, SOL3, SOL4, SOP4, SOR1, SOR2, SOV1, SPA2, SPB1, SPB4, SPC105, SPC110, SPC19, SPC2, SPC24, SPC25,
SPC29, SPC3, SPC34, SPC42, SPC72, SPC97, SPC98, SPE1, SPE2, SPE3, SPE4, SPF1, SPG1, SPG3, SPG4, SPG5, SPH1, SPI1, SPL2, SPN1, SPO1, SPO11, SPO12, SPO13, SPO14,
SPO16, SPO19, SPO20, SPO21, SPO22, SPO23, SPO24, SPO7, SPO71, SPO73, SPO74, SPO75, SPO77, SPP1, SPP2, SPP381, SPP382, SPP41, SPR1, SPR28, SPR3, SPR6, SPS1, SPS100, SPS18,
SPS19, SPS2, SPS22, SPS4, SPT10, SPT14, SPT15, SPT16, SPT2, SPT20, SPT21, SPT23, SPT3, SPT4, SPT5, SPT6, SPT7, SPT8, SQS1, SQT1, SRB2, SRB4, SRB5, SRB6, SRC1,
SRD1, SRF1, SRL1, SRL2, SRL3, SRL4, SRM1, SRN2, SRO7, SRO77, SRO9, SRP1, SRP101, SRP102, SRP14, SRP21, SRP40, SRP54, SRP68, SRP72, SRS2, SRT1, SRV2, SRX1, SRY1,
SSA1, SSA2, SSA3, SSA4, SSB1, SSB2, SSC1, SSD1, SSE1, SSE2, SSF1, SSF2, SSH1, SSH4, SSK1, SSK2, SSK22, SSL1, SSL2, SSM4, SSN2, SSN3, SSN8, SSO1, SSO2,
SSP1, SSP120, SSP2, SSQ1, SSS1, SST2, SSU1, SSU72, SSY1, SSY5, SSZ1, STB1, STB2, STB3, STB4, STB5, STB6, STD1, STE11, STE12, STE13, STE14, STE18, STE2, STE20,
STE23, STE24, STE3, STE4, STE5, STE50, STE6, STE7, STF1, STF2, STH1, STI1, STL1, STM1, STN1, STO1, STP1, STP2, STP22, STP3, STP4, STR2, STR3, STT4, STU1,
STU2, STV1, SUA5, SUA7, SUB1, SUB2, SUC2, SUE1, SUI1, SUI2, SUI3, SUL1, SUL2, SUM1, SUN4, SUP35, SUP45, SUR1, SUR2, SUR7, SUT1, SUT2, SUV3, SVF1, SVL3,
SVP26, SVS1, SWA2, SWC3, SWC4, SWC5, SWC7, SWD1, SWD2, SWD3, SWE1, SWF1, SWH1, SWI1, SWI3, SWI4, SWI5, SWI6, SWM1, SWM2, SWP1, SWP82, SWR1, SWS2, SWT1,
SWT21, SXM1, SYC1, SYF1, SYF2, SYG1, SYH1, SYM1, SYN8, SYO1, SYP1, SYS1, SYT1, TAD1, TAD2, TAD3, TAE1, TAF1, TAF10, TAF11, TAF12, TAF13, TAF14, TAF2, TAF3,
TAF4, TAF5, TAF6, TAF7, TAF8, TAF9, TAH1, TAH11, TAH18, TAL1, TAM41, TAN1, TAO3, TAP42, TAT1, TAT2, TAX4, TAZ1, TBF1, TBS1, TCA17, TCB1, TCB2, TCB3, TCD1,
TCD2, TCM62, TCO89, TCP1, TDA1, TDA10, TDA11, TDA2, TDA3, TDA4, TDA5, TDA6, TDA7, TDA8, TDA9, TDH1, TDH2, TDH3, TDP1, TEA1, TEC1, TED1, TEF1, TEF4, TEL1,
TEL2, TEM1, TEN1, TEP1, TES1, TEX1, TFA1, TFA2, TFB1, TFB2, TFB3, TFB4, TFB5, TFC1, TFC3, TFC4, TFC6, TFC7, TFC8, TFG1, TFG2, TFS1, TGL1, TGL2, TGL3,
TGL4, TGL5, TGS1, THG1, THI13, THI2, THI20, THI21, THI22, THI3, THI4, THI5, THI6, THI7, THI72, THI73, THI74, THI80, THO1, THO2, THP1, THP2, THP3, THR1, THR4,
THS1, TIF1, TIF11, TIF3, TIF34, TIF35, TIF4631, TIF4632, TIF5, TIF6, TIM10, TIM11, TIM12, TIM13, TIM17, TIM18, TIM21, TIM22, TIM23, TIM44, TIM50, TIM54, TIM8, TIM9, TIP1,
TIP20, TIP41, TIR1, TIR2, TIR3, TIR4, TIS11, TKL1, TKL2, TLD1, TLG1, TLG2, TMA10, TMA108, TMA16, TMA17, TMA19, TMA22, TMA23, TMA46, TMA64, TMA7, TMC1, TMN2, TMN3,
TMS1, TMT1, TNA1, TOA1, TOA2, TOD6, TOF1, TOF2, TOK1, TOM1, TOM20, TOM22, TOM40, TOM5, TOM6, TOM7, TOM70, TOM71, TOP1, TOP2, TOP3, TOR1, TOR2, TOS1, TOS2,
TOS3, TOS4, TOS6, TOS8, TPA1, TPC1, TPD3, TPI1, TPK1, TPK2, TPK3, TPM1, TPM2, TPN1, TPO1, TPO2, TPO3, TPO4, TPO5, TPP1, TPS1, TPS2, TPS3, TPT1, TRA1,
TRE1, TRE2, TRF5, TRI1, TRK1, TRK2, TRL1, TRM1, TRM10, TRM11, TRM112, TRM12, TRM13, TRM2, TRM3, TRM44, TRM5, TRM7, TRM732, TRM8, TRM82, TRM9, TRP1, TRP2, TRP3,
TRP4, TRP5, TRR1, TRR2, TRS120, TRS130, TRS20, TRS23, TRS31, TRS33, TRS65, TRS85, TRX1, TRX2, TRX3, TRZ1, TSA1, TSA2, TSC10, TSC11, TSC13, TSC3, TSL1, TSR1, TSR2,
TSR3, TSR4, TTI1, TTI2, TUB1, TUB2, TUB3, TUB4, TUF1, TUL1, TUM1, TUP1, TUS1, TVP15, TVP18, TVP23, TVP38, TWF1, TY1A-A, TY1A-BL, TY1A-BR, TY1A-DR2, TY1A-DR3, TY1A-GR3, TY1A-JR1,
TY1A-JR2, TY1A-ML1, TY1A-ML2, TY1A-MR1, TY1A-MR2, TY1A-OR, TY1A-PL, TY1B-A, TY1B-BR, TY1B-DR3, TY1B-GR3, TY1B-JR1, TY1B-JR2, TY1B-ML1, TY1B-ML2, TY1B-OR, TY1B-PL, TY2A-C, TY3A-G, TY3B-G, TY3B-I, TY4A-J, TY5A, TY5B, TYE7,
TYR1, TYS1, TYW1, TYW3, UAF30, UBA1, UBA2, UBA3, UBA4, UBC1, UBC11, UBC12, UBC13, UBC4, UBC5, UBC6, UBC7, UBC8, UBC9, UBI4, UBP10, UBP11, UBP12, UBP13, UBP14,
UBP15, UBP16, UBP2, UBP3, UBP5, UBP6, UBP7, UBP8, UBR1, UBR2, UBS1, UBX2, UBX3, UBX4, UBX5, UBX6, UBX7, UFD1, UFD2, UFD4, UFE1, UFO1, UGA1, UGA2, UGA3,
UGA4, UGO1, UGP1, UGX2, UIP3, UIP4, UIP5, ULA1, ULI1, ULP1, ULP2, ULS1, UME1, UME6, UMP1, UNG1, UPC2, UPF3, UPS1, UPS2, UPS3, URA1, URA10, URA2, URA3,
URA4, URA5, URA6, URA7, URA8, URB1, URB2, URC2, URE2, URH1, URK1, URM1, URN1, USA1, USB1, USE1, USO1, USV1, UTH1, UTP10, UTP11, UTP13, UTP14, UTP15, UTP18,
UTP20, UTP21, UTP22, UTP23, UTP25, UTP30, UTP4, UTP5, UTP6, UTP7, UTP8, UTP9, UTR1, UTR2, UTR4, UTR5, VAB2, VAC14, VAC17, VAC7, VAC8, VAM10, VAM3, VAM6, VAM7,
VAN1, VAS1, VBA1, VBA2, VBA3, VBA4, VCX1, VEL1, VFA1, VHC1, VHR1, VHR2, VHS1, VHS2, VHS3, VHT1, VID22, VID24, VID27, VID28, VID30, VIK1, VIP1, VMA1, VMA13,
VMA16, VMA2, VMA21, VMA22, VMA3, VMA4, VMA6, VMA7, VMA8, VMR1, VMS1, VNX1, VOA1, VPH1, VPH2, VPS1, VPS13, VPS15, VPS16, VPS17, VPS20, VPS21, VPS24, VPS25, VPS27,
VPS28, VPS29, VPS3, VPS30, VPS33, VPS34, VPS35, VPS36, VPS38, VPS4, VPS41, VPS45, VPS5, VPS51, VPS52, VPS53, VPS54, VPS55, VPS60, VPS61, VPS62, VPS63, VPS64, VPS65, VPS68,
VPS69, VPS70, VPS71, VPS72, VPS73, VPS74, VPS75, VPS8, VPS9, VRG4, VRP1, VTA1, VTC1, VTC2, VTC3, VTC4, VTH1, VTH2, VTI1, VTS1, WAR1, WBP1, WHI2, WHI3, WHI4,
WHI5, WRS1, WSC2, WSC3, WSC4, WSS1, WTM1, WTM2, WWM1, XBP1, XDJ1, XKS1, XPT1, XRN1, XRS2, XYL2, YAE1, YAF9, YAH1, YAK1, YAP1, YAP1801, YAP1802, YAP3, YAP5,
YAP6, YAP7, YAR1, YAT1, YAT2, YBP1, YBP2, YBT1, YCF1, YCG1, YCH1, YCK1, YCK2, YCK3, YCP4, YCS4, YCT1, YDC1, YDJ1, YEA4, YEA6, YEF1, YEF3, YEH1, YEH2,
YEL1, YEN1, YET1, YET2, YFH1, YFH7, YFT2, YGK3, YGP1, YHB1, YHC1, YHC3, YHI9, YHK8, YHM2, YHP1, YIA6, YIF1, YIG1, YIH1, YIM1, YIP1, YIP3, YIP4, YIP5,
YJR084W, YJU2, YJU3, YKE2, YKE4, YKT6, YKU70, YKU80, YLF2, YLH47, YMC1, YMC2, YMD8, YME1, YME2, YML6, YMR1, YND1, YNG1, YNG2, YNK1, YOP1, YOR1, YOS1, YOS9,
YOX1, YPC1, YPD1, YPI1, YPK1, YPK2, YPK3, YPK9, YPP1, YPQ1, YPQ2, YPR1, YPS1, YPS3, YPS5, YPS6, YPS7, YPT1, YPT10, YPT11, YPT31, YPT32, YPT35, YPT52, YPT53,
YPT6, YPT7, YRA1, YRA2, YRB1, YRB2, YRB30, YRF1-3, YRF1-4, YRF1-5, YRF1-6, YRM1, YRO2, YRR1, YSA1, YSC83, YSC84, YSH1, YSP2, YSP3, YSR3, YSW1, YSY6, YTA12, YTA6,
YTA7, YTH1, YTM1, YTP1, YUH1, YUR1, YVC1, YVH1, ZAP1, ZDS1, ZDS2, ZEO1, ZIM17, ZIP1, ZIP2, ZPR1, ZPS1, ZRC1, ZRG17, ZRG8, ZRT1, ZRT2, ZRT3, ZTA1, ZUO1,
ZWF1
